Transcription factor: L3MBTL3 (L3MBTL histone methyl-lysine binding protein 3)
Species: Homo sapiens
Database: ChEA3 tissue library, retina
Content: genes co-expressed with the factor in samples of this tissue

Co-expressed genes (300):
PRRC1, POGLUT1, OTUD4, TAB2, SNX30, GORAB, TMEM39A, SMARCC1, RBM45, SIKE1, FXR1, SLC35A1, ZNF706, GNAQ, KLF11, ARL15, NSUN7, FBXW8, HBP1, N4BP2L1, CTNND1, VPS41, STAMBP, DZIP1, AFDN,
TMEM123, GMCL1, CTDSP2, STX6, RNF122, ZBTB5, DRAM2, ALG6, SNX4, PLPP5, SLC35B3, PHTF2, C1orf50, USP48, CCNYL1, ANKRD50, ZNF697, PTPRK, PDSS2, TCF7L1, DOCK7, UBTD2, IVNS1ABP, EFNA5, MTRES1,
GXYLT1, BTF3L4, NRAS, TMEM184C, SPTLC2, ZFP69, ZNF618, GMPS, CERS6, FCF1P2, TMEM260, GTF3C4, RNF2P1, TLCD4-RWDD3, CCDC50, SEPTIN2, CDC42SE2, CNTN3, FOXO1, QKI, FMNL2, SQLE, RBMS1, ADGRA3, DBR1,
RMDN1, HADH, FNBP1L, FRS2, EIF2D, ERP44, PANK3, PPP6C, ATXN7L1, SLC10A7, ZNF425, CYP2R1, SCYL2, ACTR8, MED23, TIRAP, PANK1, ANXA9, ARMH1, TDRP, RWDD3, SOS1, SH3YL1, MFHAS1, EIF3E,
AK3, E2F5, TMEM218, UBE2R2, RP3-382I10.7, CHUK, LRRN1, ZNF140, COMMD2, ETFDH, METAP1D, TAF11, GLI2, TTC17, MYCL, PRUNE1, ADHFE1, BTF3L4P2, SH3GLB1, TRIM45, SPMIP4, GNAI1, TIPRL, RAF1, MARCHF5,
NGLY1, TFDP2, GFOD3P, SLC35F5, TMEM42, CERT1, TBC1D14, EIF2B1, NEK3, CEPT1, RPL30, PJVK, RP11-611L7.2, RPIA, TRAF6, PHYKPL, RP4-657E11.10, BIVM, PPIL3, PELI1, MAP4K4, DYNLT1, WDR26, RBPJ, ZRANB2,
COG3, ABCA11P, THAP2, MED28, CNOT11, SLC25A36, C8orf44, ZKSCAN4, RP11-453E17.3, NBPF11, ABITRAM, BPHL, MTARC2, WDR82, MOB1B, MARCHF6, KLHDC10, RMP64, SLC67A2, CASP2, AZI2, FBXW2, RP11-488L18.4, RMI1, AADAT,
PUS10, ZNF664, IL17RB, TATDN2, NHSL1, ANKS6, ANKRD6, GOLM1, CAVIN4, NRBP2, DCAF12, SKIC3, SRP19, ACTL6A, SNCAIP, GAB1, TRIM17, CTD-2010I16.1, MEST, TMEM140, WDR5B, ARL4A, ZBED3, RPL7, LEPROT,
STOX1, TSPAN6, NUDT5, PFN4, PARD3B, SPATA13, TMEM216, DENND6A, HSD17B7P2, ADAM1B, MAML1, BUD13, EIF2AK1, ZNF354A, ANAPC4, DAAM1, CTD-2583A14.11, TMEM81, C1orf52, TRAF5, BMP8B, LYG1, PDCL3P4, PLAA, SPIN1,
NBPF25P, STMP1, RCOR1, AKIRIN1, TDG, MAB21L2, WTAP, ZBTB26, DUSP7, NUFIP1, OXSR1, ZNF852, C14orf93, SLC36A1, ATG12, MYD88, UBE2D1, PIGG, PCDHB15, ZNF561, MED20, SLC18B1, NHLRC3, PANX1, SEPSECS,
HDIP1, ITPRID2, SPATA31H1, KIF26B, KYAT3, CBLB, SNX16, SUPT20H, RWDD2A, GPR63, FSAF1, TGDS, ING2, TMEM198B, ZFAND3, ANKRD49, GOPC, NSMAF, TGIF2, CUZD1, FPGT, PSME4, RPSAP41, ELP1, ZNF783,
MICU2, CIBAR1, RP11-82K18.2, ZFYVE16, FKBP7, RP11-723O4.3, ABI2, RP11-326C3.16, WHR1, KREMEN1, CYCSP34, RNF214, FAM76B, RYK, CDCA7L, SYNCRIP, TBPL1, LSM8, BEST4, RAP2A, AMMECR1L, PIGF, BCKDHB, GGCX, GPHRB
